Compound: buspirone
Species: Homo sapiens
Database: DSigDB
Evidence: ChEMBL activity

Targets (2):
- ALDH1A1 (aldehyde dehydrogenase 1 family member A1): Potency 4466.8 nM
- EHMT2 (euchromatic histone lysine methyltransferase 2): Potency 12589.3 nM
